# MKN1_STOMACH

Organism: Homo sapiens
Source: Harmonizome dataset CCLE Cell Line Proteomics
Set type: cell line
Association: gene-cell line associations by differential expression of genes across cell lines
Measurement: protein expression by mass spectrometry

Adenosquamous Carcinoma of the Stomach cell line (Cancer Cell Line Encyclopedia)

Genes (301):
COIL, IGFBP2, COQ10A, TSTD1, CTSS, KRT15, SGCE, HSPA2, MUC16, UBE2J2, ARMCX1, MFAP3, RASEF, FABP5, IDS, ARID3A, ZFPL1, FAT3, NCSTN, ARID5B, CD82, PCGF2, SLC25A16, MEST, ZER1,
SLC8A1, SPRYD7, CETN3, MRFAP1, ZBTB24, P4HA1, WDR19, COLEC12, COQ6, SPTBN4, PLSCR3, ANAPC4, RPAP1, PPP2R5B, PNMA2, CMSS1, ZNF446, CKS1B, USP5, QPCTL, TMEM106B, COL4A2, PAK1, FGFR2, ZCRB1,
CEACAM5, MAP3K1, CIAPIN1, NAA10, ELOF1, SUCLG2, SAXO6, MAGED2, RBBP8, SIPA1L2, NDUFAB1, GFM1, HECA, DARS2, SLIT1, TGFBR1, DNAJB11, TANK, CDK11A, NOP2, KPNA3, PAIP2, OSBPL8, BRI3, CTSC,
UMPS, FAM111B, MCM8, SLC52A2, DOCK4, NOL8, TLCD3A, PTPN14, MRPS22, REPS1, PHF21A, PANX1, RAP1GAP, AKR1B10, FPGT, POLR1C, LYST, PRDM10, ADCY9, HGF, PSIP1, CEP83, CDKN2C, RIN2, FKBP10,
PSMA6, TRAPPC4, TECR, MRPS14, RBMXL2, GADD45GIP1, PIAS4, CLN5, MRPL23, AGR2, BNIP2, SCO2, METAP2, FASTKD1, POLE2, CLINT1, LAMB3, NUS1P3, PRP4K, NDUFA8, SON, EVI5, KDM6A, ALKBH2, MRPS17,
WASHC2C, RBMY1B, SNRPD3, PDIA5, PTPRC, ATP6V1E1, PTGR2, HSPBAP1, SRRM2, IFI35, FKBP4, GAPVD1, ACTL8, PCYT2, SIRT6, ANO1, FBL, SPR, FSD1L, ALDH1A3, CTSF, MRPL36, AGMAT, ECM1, CDS1,
NDRG3, SPP1, MINDY1, APOL1, EXT1, MSL3, SF3A1, POP5, SRPK1, COPZ1, CRK, CUTA, USP33, ORC6, GRWD1, NDFIP1, LONP2, TMEM87A, TNPO1, CIRBP, COLGALT2, MRPS15, MSL2, NOLC1, UBA5,
SLC7A6OS, PSMC4, CAMK1, ZBED3, XPO5, WDR73, EXOSC1, XRN1, DDX18, SMCHD1, TMEM63A, MESD, TPM4, PSMC6, CCDC9, PNKD, GPNMB, PTGFRN, RBBP9, DCTN6, PTPN12, LPXN, POLR3GL, ABCA1, H3-3A,
TYMS, GGH, CHCHD4, SRPRA, NOP10, STARD3NL, NELFA, NAPRT, NARS1, RNASET2, DPM3, PPP1R9B, DYNC1I2, PTK7, SEMA3B, ADSS1, MAP9, SETD1B, HM13, FAM114A2, LPIN3, COMMD2, OBI1, SEC61B, SLC2A8,
ZC3HAV1, ARHGAP21, HACD3, GPRASP2, CNDP2, CTNNA2, POLR2D, AIFM1, CAB39L, ATP5PO, PRCC, YAF2, ZGPAT, OPTN, PPM1H, CCDC32, NUSAP1, DNTTIP1, COX6B1, USP42, ARMCX2, GPR107, KAZN, SLC66A2, KIAA1671,
TWF2, CD46, CAB39, TASP1, CD81, FRMD4A, PALD1, CLCN6, TMEM258, PWP1, ZHX3, P2RX4, SUMF2, PRNP, WWC3, C1orf174, PHLDA2, ACTR10, RABL2B, MYO9B, UBR3, TSPAN8, FGFBP1, S100A16, IFIT2,
FAM193B, FAM234A, TNFAIP3, ADSL, RRP1B, IDH3A, UCHL3, NTHL1, MMAB, FRK, RXRB, ADAMTSL4, EOGT, SUPT7L, DAP, GSTO1, TRADD, TRO, CLASRP, CRNKL1, MRPS10, OTX1, SCPEP1, SF3B3, GLRX5,
NDUFS3

Link: https://depmap.org/portal/cell_line/MKN1_STOMACH
